Set: PMC5836952-PROS-78-128-s002.xlsx-down Botox MPG Terms With Genes-Gene Symbol
Species: Homo sapiens
Database: Enrichr library Rummagene signatures
Study: PMC5836952
Set type: gene sets mined from supplementary tables of open-access papers
Resource: https://rummagene.com/

Labelled down (719):
ABAT, ABHD1, ABHD2, ABRAXAS1, ACAT2, ACBD3, ACSM3, ACTG1, ADIPOQ, ADM2, ADRB3, AEN, AGTPBP1, AKAP13, AKR1A1, ALG1, ALG1L2, ALG3, ALKBH7, AMN, ANAPC11, ANP32B, ANXA7, AP1G1, AP3S1,
APBA2, APC2, APLP2, APMAP, APP, AR, ARL6IP5, ARL8A, ARPC3, ASB6, ASH2L, ATF4, ATP5F1A, ATP5F1B, ATP5F1E, ATP5F1EP2, ATP5ME, ATP5MF, ATP5MG, ATP5MGL, ATP5PB, ATP6V0E1, ATP6V1C2, ATPSCKMT, ATXN10,
B2M, B3GAT2, B4GALT1, BAMBI, BANF1, BBS5, BCAP31, BEX3, BGLAP, BNIP3, BOLA3, BRCA1, BRD3, BRK1, BTBD2, BTF3, BTG2, BTG3, BUB3, C1QBP, CABP1, CALR, CAMKK2, CANX, CAPNS2,
CASP8, CBR3, CBX3, CCDC6, CCNB3, CCNI, CCT5, CCT6A, CCT8, CD164, CD9, CD99, CDC23, CDC37L1, CDC42, CDC42SE1, CDH1, CDK1, CDK4, CDK5RAP3, CDT1, CEBPA, CEBPZ, CFL1, CHCHD2,
CHCHD2P9, CHD9, CHIC2, CHMP5, CHN1, CKS1B, CLDND1, CLPTM1L, CMBL, CNN2, CNN3, COG6, COMMD6, CORT, COTL1, COX4I1, COX5A, COX6C, COX7C, COX8A, COXFA4, CPTP, CRIPT, CRYBG3, CSNK1A1,
CST3, CSTB, CTBP1, CTSF, CUL4B, CYC1, DAZAP1, DCAF7, DCXR, DDT, DDTL, DERL1, DHRS7, DHX15, DHX9, DIDO1, DIMT1, DMAC1, DNAH17, DNAJB11, DNAJC11, DNAJC21, DNAJC24, DPH1, DPP3,
DSTYK, DYNLL1, DYNLRB1, DYNLT1, EEF1A2, EEF1B2, EEF1D, EFNA2, EIF2AK1, EIF2S2, EIF2S3, EIF2S3B, EIF3A, EIF3B, EIF3D, EIF3E, EIF3F, EIF3H, EIF3L, EIF4A1, EIF4A2, EIF4B, EIF4H, ELL3, ELOVL5,
ELOVL6, ELP3, EME1, ENO1, ENTPD6, EPS15, ERG, ERGIC1, ERP29, ERP44, ERRFI1, ESYT1, EVL, EXOC3L1, EZH2, EZR, FBL, FBLN1, FOXA1, FOXM1, FTL, G6PC3, GABARAPL2, GABRD, GAPDH,
GDI2, GET1, GGA2, GLIPR1, GLO1, GLUL, GORASP2, GOSR1, GOT1, GOT2, GPR20, GPRC5C, GRHL2, GRIPAP1, GSDMD, H1-3, H2AZ1, H3-3A, H3-5, HCAR2, HCAR3, HDAC2, HDDC3, HDLBP, HEATR1,
HIKESHI, HINT1, HK1, HK3, HMGB2, HMGB3, HMGN1, HMGN2, HNRNPA1, HNRNPA1L2, HNRNPA1L3, HNRNPA2B1, HNRNPC, HNRNPCL1, HNRNPCL2, HNRNPCL4, HNRNPDL, HNRNPH1, HNRNPK, HRH3, HSBP1, HSF1, HSP90AA1, HSP90AA4P, HSP90AB1,
HSP90AB3P, HSPA8, HSPA9, HSPD1, HSPE1, IDH2, IDH3A, IER3IP1, IFNG, IGF2BP2, IL17RB, IMP3, INSR, IQGAP1, IRAK1, ISOC2, JTB, KCNC4, KCNK6, KDELR2, KDSR, KHDRBS1, KIF27, KLF4, KLF6,
KPNB1, LAMB1, LARP7, LDHA, LDHB, LETM2, LMTK1, LOXL3, LRPAP1, LRRC37A, LRRC37A2, LRRC37A3, LRRC37B, LRRC59, LSM14A, LSM4, LSMEM2, LYPLA1, MACO1, MACROH2A1, MAFF, MAGT1, MAP3K6, MAPRE1, MARCKSL1,
MASP1, MATR3, MC1R, MDH2, MDK, MEA1, MED31, MIF, MIS18A, MLLT3, MPC2, MRFAP1, MRFAP1L1, MRPL11, MRPL20, MRPL33, MRPL36, MRPL46, MRPL51, MRPS11, MRPS18C, MRPS21, MRPS22, MRPS26, MRPS35,
MSMO1, MT-ATP6, MT-CO3, MT-ND3, MT-ND4, MT1X, MT2A, MTA2, MTDH, MTPN, MYL6, MYO5B, MYOD1, NACA, NAP1L1, NAP1L4, NAXD, NCKAP1, NCOR2, NDRG1, NDUFA11, NDUFAB1, NDUFAF7, NDUFB2, NDUFS6,
NEDD9, NEIL2, NFKB1, NGRN, NHP2, NME1, NME4, NOLC1, NONO, NOP56, NOX1, NPNT, NSA2, NUCB1, NUCKS1, NUDC, NUDCD2, NUP62, OAZ1, ODC1, OGG1, OGT, OLA1, OSTM1, PABPC1,
PABPC3, PAICS, PAK2, PAN3, PAQR4, PBX1, PCBD1, PCLAF, PCNA, PDCD4, PDE12, PDK2, PDLIM1, PDZD7, PEBP1, PFDN2, PFN1, PGK1, PGRMC2, PHC1, PHLDA2, PHPT1, PIGY, PIK3R2, PIP4K2C,
PLA1A, PLCH2, PLEKHH2, PLPP5, PNP, POLD1, POLD3, POLR2I, POLR2J, POLR2J2, POLR2J3, POLR2K, POLR2L, PPIA, PPIB, PPIL1, PPIL2, PPM1A, PPP1CC, PPP1R14B, PPP2R1B, PPP6R3, PRDX1, PRDX3, PRDX5,
PRELID3B, PRICKLE4, PRPF8, PRPS2, PSMA2, PSMA4, PSMA5, PSMA7, PSMB1, PSMB5, PSMB7, PSMD8, PSMG2, PSPH, PTBP1, PTDSS1, PTGES3, PTMA, PTPRCAP, PUSL1, PXMP2, PYROXD1, RAB28, RAB40C, RAC1,
RACK1, RAD23B, RAN, RBM25, RBM3, RBMX, RCC2, RCHY1, RECQL, RERE, REST, RFFL, RFWD3, RHEB, RHOBTB3, RILPL1, RNF126, RNF130, RNF5, RNPS1, RPL12, RPL13, RPL13A, RPL15, RPL18A,
RPL21, RPL22, RPL24, RPL26, RPL26L1, RPL27, RPL28, RPL29, RPL34, RPL36A, RPL36AL, RPL37, RPL37A, RPL37AP8, RPL39, RPL4, RPL5, RPL6, RPL7, RPL7L1, RPL9, RPLP0, RPLP0P6, RPLP1, RPLP2,
RPN2, RPS10, RPS13, RPS14, RPS15A, RPS18, RPS2, RPS20, RPS23, RPS24, RPS25, RPS26, RPS26P11, RPS27, RPS27A, RPS29, RPS3, RPS3A, RPS4X, RPS5, RPS6, RPS7, RPS8, RPSA, RPSA2,
RRS1, RSL1D1, RSL24D1, RSPH6A, RTN3, SAR1A, SAYSD1, SCAND1, SCD, SCFD1, SDCBP, SEC11A, SEC22B, SEL1L, SEMA6A, SERBP1, SERINC1, SERPINB6, SESTD1, SET, SETDB2, SETSIP, SF3B2, SFPQ, SHKBP1,
SIPA1L3, SIVA1, SKP1, SLC12A2, SLC17A3, SLC22A3, SLC25A3, SLC25A39, SLC25A5, SLC27A1, SLC2A8, SLC35E2A, SLC35E2B, SLC35E4, SLC35F2, SLC49A3, SLC52A3, SLC6A4, SLC7A10, SLC7A6, SLIRP, SMAP2, SMARCA2, SMG1, SMPX,
SMS, SNAPC2, SNRPB, SNRPD2, SNRPE, SNRPF, SOD1, SOD2, SORBS1, SOX1, SOX4, SOX5, SPG21, SPOCK1, SPON2, SPRN, SRI, SRP9, SRPRB, SRR, SRSF6, SRSF9, SSB, SSR2, SSR3,
SSTR4, SSU72, ST13, ST13P4, ST13P5, STAP2, STAT2, STK24, STT3A, STX18, STX1A, SUB1, SUMO1, SUMO2, SUMO3, SYAP1, TAF6, TAOK2, TAPBP, TBCA, TCEA3, TCP1, TEFM, TFIP11, THRAP3,
TIMM13, TIMM50, TLCD1, TMBIM4, TMED10, TMEM123, TMEM245, TMPO, TNFAIP1, TNFRSF10A, TNFRSF10B, TNFRSF10C, TNFRSF10D, TNFRSF25, TNPO1, TNRC6B, TOMM5, TOMM7, TPD52L1, TPI1, TPT1, TPT1P8, TRA2A, TRAM1, TRAPPC9,
TRIB1, TRIM59, TRMT112, TRMT5, TSC22D1, TST, TTC29, TUBA1B, TUBA1C, TUBB, TUBB2B, TUFT1, TULP4, TXN, TXNIP, TXNRD1, UAP1, UBA2, UBA52, UBA6, UBB, UBE2J2, UBE2L3, UBE2L5, UBE2L6,
UBL5, UGCG, UGP2, ULBP1, ULBP2, ULBP3, UQCRB, UQCRH, UQCRHL, UQCRQ, USP11, UTRN, VDAC1, VDAC2, VEGFB, VPS35, WBP2, WDR59, XRCC5, YBX1, YBX3, YPEL1, YTHDC1, YTHDF2, YWHAB,
YWHAE, YWHAZ, ZBTB43, ZC3H8, ZFP41, ZNF117, ZNF235, ZNF490, ZNF532, ZNF595, ZNF664, ZNF708, ZNF716, ZNF718, ZNF726, ZNF728, ZNF732, ZNF90, ZRANB1
